Organism: Homo sapiens
Source: Harmonizome dataset Reactome Pathways 2014
Set type: pathway

Genes (38):
- TFDP1 (transcription factor Dp-1)
- TP53 (tumor protein p53)
- NMT1 (N-myristoyltransferase 1)
- CASP8 (caspase 8)
- BAX (BCL2 associated X, apoptosis regulator)
- PPP3R1 (protein phosphatase 3 regulatory subunit B, alpha)
- GZMB (granzyme B)
- AKT2 (AKT serine/threonine kinase 2)
- DYNLL2 (dynein light chain LC8-type 2)
- SFN (stratifin)
- BMF (Bcl2 modifying factor)
- APAF1 (apoptotic peptidase activating factor 1)
- CASP3 (caspase 3)
- CASP9 (caspase 9)
- CASP7 (caspase 7)
- BID (BH3 interacting domain death agonist)
- DYNLL1 (dynein light chain LC8-type 1)
- YWHAB (tyrosine 3-monooxygenase/tryptophan 5-monooxygenase activation protein beta)
- BCL2 (BCL2 apoptosis regulator)
- YWHAZ (tyrosine 3-monooxygenase/tryptophan 5-monooxygenase activation protein zeta)
- AKT1 (AKT serine/threonine kinase 1)
- MAPK8 (mitogen-activated protein kinase 8)
- PPP3CC (protein phosphatase 3 catalytic subunit gamma)
- BAD (BCL2 associated agonist of cell death)
- XIAP (X-linked inhibitor of apoptosis)
- YWHAE (tyrosine 3-monooxygenase/tryptophan 5-monooxygenase activation protein epsilon)
- CYCS (cytochrome c, somatic)
- BAK1 (BCL2 antagonist/killer 1)
- YWHAG (tyrosine 3-monooxygenase/tryptophan 5-monooxygenase activation protein gamma)
- YWHAQ (tyrosine 3-monooxygenase/tryptophan 5-monooxygenase activation protein theta)
- BCL2L1 (BCL2 like 1)
- BBC3 (BCL2 binding component 3)
- E2F1 (E2F transcription factor 1)
- BCL2L11 (BCL2 like 11)
- DIABLO (diablo IAP-binding mitochondrial protein)
- PMAIP1 (phorbol-12-myristate-13-acetate-induced protein 1)
- YWHAH (tyrosine 3-monooxygenase/tryptophan 5-monooxygenase activation protein eta)
- AKT3 (AKT serine/threonine kinase 3)

Set: Intrinsic Pathway for Apoptosis
Link: http://www.reactome.org/PathwayBrowser/#/R-HSA-109606
